Organism: Gallus gallus
Source: Gene Ontology annotations
Aspect: biological process
Evidence codes: IBA biological aspect of ancestor; IEA electronic annotation

Genes annotated directly (4):
- CLRN2 (clarin 2): involved in, IEA
- MYO3B (myosin IIIB): involved in, IEA
- WHRN (whirlin): involved in, IBA
- PDZD7 (PDZ domain containing 7): involved in, IBA

GO term: auditory receptor cell stereocilium organization
A process that is carried out at the cellular level which results in the assembly, arrangement of constituent parts, or disassembly of a stereocilium. A stereocilium is an actin-based protrusion from the apical surface of auditory hair cells.
Identifier: GO:0060088
Synonyms: auditory receptor cell stereocilium organisation
Parent terms: is a inner ear receptor cell stereocilium organization; part of auditory receptor cell morphogenesis
